microRNA set: ACAGCAA
Species: Rattus norvegicus
Database: miEAA, miRBase Seed family mature

microRNAs (1):
rno-miR-3120
